# Sepsis

Organism: Homo sapiens
Source: Rat Genome Database disease ontology annotations
Evidence codes: EXP inferred from experiment; IAGP association of genotype and phenotype; IDA direct assay; IEP expression pattern; ISO sequence orthology

Systemic inflammatory response syndrome with a proven or suspected infectious etiology. When sepsis is associated with organ dysfunction distant from the site of infection, it is called severe sepsis. When sepsis is accompanied by HYPOTENSION despite adequate fluid infusion, it is called SEPTIC SHOCK.

Genes annotated directly (245):
- CD274 (CD274 molecule): IEP PMID:29661225; IEP PMID:30595665 | disease progression, IEP PMID:27156867; IEP PMID:29702526
- F3: IEP PMID:9875912 | treatment, ISO PMID:26311287
- RETN: IEP PMID:19545363
- KLRK1: susceptibility, ISO PMID:28087665
- CTTN: severity, IAGP PMID:35181549
- TBX21: severity, IEP PMID:25403265
- GSK3B: ISO PMID:20926980
- CSF3: EXP from CTD PMID:17505274 | treatment, IDA PMID:8706460
- APOA1: treatment, ISO PMID:19561306
- IL13: ISO PMID:10679115; ISO PMID:21159497
- ADM (adrenomedullin): EXP from CTD PMID:14766677; ISO PMID:20132852 | treatment, IDA PMID:19009024; IDA PMID:20132852
- FAS: ISO PMID:17899301
- CXCL6: ISO PMID:9284162
- LCN2: exacerbates, ISO PMID:22786765
- MIR223: IEP PMID:24680405
- FARS2: IAGP from ClinVar PMID:25741868
- FGA (fibrinogen alpha chain): ISO PMID:24667622
- LEP: ISO PMID:18575315
- NOS1: ISO PMID:17191663
- ESR2: ISO PMID:16755255
- TSLP: disease progression, ISO PMID:26934097 | treatment, ISO PMID:24990542
- F11: ISO PMID:12000738
- PPIA: treatment, ISO PMID:29680745
- HMGCS2: IAGP from ClinVar PMID:25741868
- ACE: susceptibility, IAGP PMID:19143971
- IL22: ISO PMID:19664145
- NFKBIA: treatment, ISO PMID:14662889
- PDCD1LG2: IEP PMID:29661225
- ATM: treatment, ISO PMID:24184056
- MAPK1: EXP from CTD PMID:15489642
- STAT6 (signal transducer and activator of transcription 6): severity, ISO PMID:11257135
- HDAC6: ISO PMID:20538901
- FOXP3: severity, IEP PMID:25403265
- TLR4: EXP from CTD PMID:20624996; ISO PMID:14604479; ISO PMID:19489280
- GHRL: ISO PMID:15155262
- IL1RN: IDA PMID:8196140; ISO PMID:10048466; ISO PMID:20454520 | disease progression, IAGP PMID:11876758 | severity, IEP PMID:17014550 | susceptibility, IAGP PMID:22882323
- TFPI: ISO PMID:15497025
- CCL11 (C-C motif chemokine ligand 11): ISO PMID:21652218
- SLC35A2: IAGP from ClinVar PMID:25741868
- BAD: ISO PMID:24011917 | treatment, ISO PMID:22683079
- TPP2: ISO PMID:12147224
- IL33R: severity, ISO PMID:30001716
- IFNA2: EXP from CTD PMID:3597002
- NR3C1: ISO PMID:21057058 | treatment, ISO PMID:21787473
- RELA: ISO PMID:17626913
- MBL2: susceptibility, IAGP PMID:22882323
- TLR6: IEP PMID:31002148
- GHR: ISO PMID:11126270
- IL10: EXP from CTD PMID:11441115; ISO PMID:19371254; ISO PMID:28108420 | treatment, ISO PMID:24055021; ISO PMID:27488951
- CEBPB: ISO PMID:11792653
- ADRB2 (adrenoceptor beta 2): ISO PMID:10409266; ISO PMID:16603198
- PRKCQ: ISO PMID:11735277
- ANGPT1: EXP from CTD PMID:16005988
- CASP8: ISO PMID:18570579 | treatment, ISO PMID:29180187
- SLCO1B3: ISO PMID:10500057
- IKZF3: IAGP from ClinVar PMID:25741868
- RPL4: EXP from CTD PMID:27978524
- LPA: IEP PMID:10764684
- HSPD1: ISO PMID:16483253; ISO PMID:23143056
- NOS2: EXP from CTD PMID:17138957; ISO PMID:15665729; ISO PMID:21184738
- C6: severity, ISO PMID:15638131
- NLRP3: EXP from CTD PMID:36627344
- CASP9: treatment, ISO PMID:29180187
- SOCS2: ISO PMID:12644450
- GJA5 (gap junction protein alpha 5): ISO PMID:15942348
- LBP: EXP from CTD PMID:22167001 | disease progression, IEP PMID:19718443
- CS: ISO PMID:25299715
- CACNA1S: ISO PMID:28044347
- MIR483: EXP from CTD PMID:32062619
- SLCO1B1: ISO PMID:10500057
- IL33: IEP PMID:29935165; ISO PMID:29672927; ISO PMID:29935165 | severity, IEP PMID:25665614
- CFH: ISO PMID:20132852 | treatment, IDA PMID:19009024; IDA PMID:20132852
- CYP2J2: ISO PMID:15190971
- PECAM1: disease progression, ISO PMID:22451518
- SERPINE1: IEP PMID:19753144 | treatment, ISO PMID:12000738
- PLAT: treatment, ISO PMID:12000738
- GHSR: disease progression, ISO PMID:15155262
- THBD: ISO PMID:17577447
- CFB: treatment, ISO PMID:24154627
- ADORA2B: EXP from CTD PMID:27757725
- ITGAM: exacerbates, ISO PMID:9151199
- EIF2S1: ISO PMID:8141277
- SOCS3: ISO PMID:11312157; ISO PMID:12644450
- MMP2: treatment, ISO PMID:23479197
- STAT3: treatment, ISO PMID:24228589
- ADIPOQ: ISO PMID:16488436; ISO PMID:19481767; ISO PMID:21962804
- HDAC4: ISO PMID:23925573
- IL27: IEP PMID:18227999; ISO PMID:20493722 | disease progression, IAGP PMID:30268141 | exacerbates, IEP PMID:22965735 | severity, ISO PMID:26767500
- TLR2: ISO PMID:12831613; ISO PMID:14604479; ISO PMID:19489280
- PPARGC1A (PPARG coactivator 1 alpha): ISO PMID:20647557
- BAAT: ISO PMID:7575455
- IFNG: EXP from CTD PMID:9806674; ISO PMID:27598601 | treatment, IDA PMID:28711488
- FGFR2: IAGP from ClinVar PMID:11781872
- IKZF1: IAGP from ClinVar PMID:25741868
- RIPK3: ameliorates, ISO PMID:22195746; ISO PMID:32152555
- EP300 (EP300 lysine acetyltransferase): ISO PMID:20538901
- MAPK8: treatment, ISO PMID:14662889
- GATA3: severity, IEP PMID:25403265
- IL16: ISO PMID:19641139
- EDN1: ISO PMID:10838194
- CAST: ISO PMID:15563579
- CBS: susceptibility, IAGP PMID:26508567
- F9: treatment, ISO PMID:12000738
- IL4: IEP PMID:25403265
- AGER: treatment, ISO PMID:19623040
- IRAK4 (interleukin 1 receptor associated kinase 4): ISO PMID:23073793
- FASLG: ISO PMID:17899301
- MIR155: IEP PMID:27434558; ISO PMID:29979224
- CAMP: ISO PMID:17142779
- ALAS1: ISO PMID:12627002
- CD1D: treatment, ISO PMID:14572776
- RPL9: EXP from CTD PMID:27978524
- F2: IEP PMID:12361199 | treatment, ISO PMID:19705256
- ENTPD1: ISO PMID:22645477
- S100B: IEP PMID:19809934
- SOCS1: ISO PMID:11312157; ISO PMID:12644450
- TREM1: IEP PMID:22996209 | disease progression, IEP PMID:22809118 | treatment, ISO PMID:22147417
- NOD2: ISO PMID:24059417 | susceptibility, IAGP PMID:21460759
- RYR1: ISO PMID:18520643; ISO PMID:28044347
- IL12B: ISO PMID:15776385
- C5AR1: ISO PMID:18648551 | disease progression, ISO PMID:12897064
- JAK2: treatment, ISO PMID:24228589
- CPB2: ISO PMID:15497025
- IL6: EXP from CTD PMID:32062619; ISO PMID:19079684; ISO PMID:27598601 | treatment, ISO PMID:25317848
- MIR494: IEP PMID:31002148
- PNPO: IAGP from ClinVar PMID:19759001
- ELANE: ISO PMID:9585238
- MMP1: ISO PMID:23478082
- ALB (albumin): disease progression, IEP PMID:22801198
- CXCL8: exacerbates, IEP PMID:31818332
- IL17A: ISO PMID:15776385
- GCH1: treatment, ISO PMID:12441764; ISO PMID:29428597
- KEAP1: ISO PMID:21799073
- RAC1: IEP PMID:33174038
- CXCL2: ISO PMID:9284162
- F5: severity, IAGP PMID:16235188 | treatment, ISO PMID:12000738
- IRS1 (insulin receptor substrate 1): ISO PMID:19781177
- CRH: ISO PMID:21549066
- MIR146A: ISO PMID:26048146
- TNFRSF13B: IAGP from ClinVar PMID:16007086
- GRIN2A: ISO PMID:19837828
- HTRA2: treatment, ISO PMID:23557966
- ELOVL4: IAGP from ClinVar
- POGZ: IAGP from ClinVar PMID:25741868
- PLAU: disease progression, IEP PMID:21219633
- PVT1: ISO PMID:30546393
- STAT2: IAGP from ClinVar PMID:23391734
- ADRB3: IEP PMID:17999941
- GPT: treatment, ISO PMID:25243423; ISO PMID:26814114
- IDO1: treatment, ISO PMID:25114116
- CD36: ISO PMID:22327076
- GRK5: IEP PMID:16849637
- HMGB1: EXP from CTD PMID:19265175 | treatment, ISO PMID:19623040; ISO PMID:20936717
- F7: ISO PMID:3660344 | treatment, ISO PMID:12000738
- NEFH (neurofilament heavy chain): severity, IEP PMID:30677080
- ABCD4: IAGP from ClinVar PMID:22922874
- CD163: IEP PMID:24637679
- EIF4E: ISO PMID:17709445
- MIF: EXP from CTD PMID:9892616; IEP PMID:17585860
- C5: ISO PMID:14688199; ISO PMID:18648551
- SLC38A2: ISO PMID:20338592
- CCL5: ISO PMID:18290317
- GP1BA (glycoprotein Ib platelet subunit alpha): exacerbates, ISO PMID:24150174
- NOX1: ameliorates, ISO PMID:22982050
- ABO (ABO, alpha 1-3-N-acetylgalactosaminyltransferase and alpha 1-3-galactosyltransferase): severity, IAGP PMID:4375858
- ADORA2A: EXP from CTD PMID:27757725
- MIR143: exacerbates, ISO PMID:30546393
- ITGA4: IEP PMID:19011162
- MTOR: ISO PMID:20577146
- GFER: ISO PMID:23073658
- SELL: ISO PMID:15677732; ISO PMID:16026013
- CX3CR1: IEP PMID:19733456
- CSF2: IEP PMID:10664226
- MT2A: ISO from CTD PMID:17374846
- NDUFB8: ISO PMID:22952679
- C3: ISO PMID:24154627; ISO PMID:3339873
- A2M: ISO PMID:15167684; ISO PMID:9843780
- PROC: EXP from CTD PMID:11820775 | disease progression, ISO PMID:15241104 | treatment, IDA PMID:22940033
- GRK2 (G protein-coupled receptor kinase 2): IEP PMID:16849637
- ALDH2: treatment, ISO PMID:17607160
- CD28 (CD28 molecule): severity, IEP PMID:17989345
- TNF: EXP from CTD PMID:15489642; ISO PMID:15665729; ISO PMID:19695174 | treatment, ISO PMID:24055021; ISO PMID:27488951
- ARG2: ISO PMID:9635249
- MFN2: ISO PMID:24720571
- NEFL (neurofilament light chain): disease progression, IEP PMID:30677080
- CASP12: IAGP from ClinVar
- PLA2G4A: ISO PMID:9879654
- PKD1: IAGP from ClinVar PMID:18791038
- MPO: ISO PMID:18424617
- SOD3: ISO PMID:26266917
- CASP3: EXP from CTD PMID:16003065 | treatment, ISO PMID:29180187
- LTA: EXP from CTD PMID:22977509
- KLKB1: ISO PMID:22352684
- MT-CYB: ISO PMID:6128308
- MAPK3: EXP from CTD PMID:15489642
- LTF: IDA PMID:23425819
- GSN: IEP PMID:9142022
- CXCR2: EXP from CTD PMID:17138957
- PPARGC1B: ISO PMID:20647557
- CRP (C-reactive protein): IEP PMID:19060982; ISO PMID:21797109
- CYP2E1: ISO PMID:15665729
- MMP9: EXP from CTD PMID:16003065 | treatment, ISO PMID:23479197
- CXCL5: ISO PMID:9284162
- TGFBI: EXP from CTD PMID:27887929
- EIF2B5: ISO PMID:12376332
- OTC: ISO PMID:10353541
- LIPC: ISO PMID:2113037
- PDCD1: IEP PMID:29661225; IEP PMID:30595665 | disease progression, IEP PMID:27156867; IEP PMID:29702526; ISO PMID:19332785
- MT1X: ISO from CTD PMID:17374846
- CD40LG: ISO PMID:20933523
- CYP1A2 (cytochrome P450 family 1 subfamily A member 2): ISO PMID:15665729; ISO PMID:18360687
- SOD1 (superoxide dismutase 1): ISO PMID:26266917
- ADRA2A: disease progression, ISO PMID:19894027
- PLAUR: IEP PMID:22550400
- CAT: severity, ISO PMID:15836852
- NOS3: EXP from CTD PMID:20035746; IEP PMID:17999941
- CYP1A1: ISO PMID:15665729
- HPGD: ISO PMID:9603077
- CASP6: ISO PMID:11086028
- GC: disease progression, IEP PMID:12545009
- XDH: treatment, ISO PMID:19751566
- FYN: ISO PMID:9551931
- CEBPD: ISO PMID:11792653
- IL1B: EXP from CTD PMID:32062619; ISO PMID:17529909 | treatment, ISO PMID:21429520
- ATP2A1: ISO PMID:28446393
- GAS6: IDA PMID:16374177
- PGF: ISO PMID:16702604
- PIK3CG: ISO PMID:20508212
- HAVCR1 (hepatitis A virus cellular receptor 1): disease progression, IEP PMID:23131280
- IL17D: severity, ISO PMID:31634237 | treatment, IEP PMID:31634237; ISO PMID:31634237
- PPARA (peroxisome proliferator activated receptor alpha): severity, IEP PMID:22089192
- CDKN1A (cyclin dependent kinase inhibitor 1A): ISO PMID:10451498
- CD40: IDA PMID:20473113
- STAT4: ISO PMID:11257135
- STAT1 (signal transducer and activator of transcription 1): ISO PMID:17067487
- CCL2: ISO PMID:19111613
- ICAM1: ISO PMID:20451670
- FLT1: disease progression, IEP PMID:21219633
- SELP: ISO PMID:20690979
- RXRA: ISO PMID:17483744; ISO PMID:19008781
- TGFB1 (transforming growth factor beta 1): EXP from CTD PMID:16003065
- CCL4: severity, IEP PMID:21208283
- TOP2A: EXP from CTD PMID:27978524
- SOD2 (superoxide dismutase 2): ISO PMID:26266917
- MYLK (myosin light chain kinase): IAGP PMID:16399953

Shown not to apply (1):
- RIPK3 : no association, ISO PMID:23835476

Further genes annotated to more specific terms (139):
CCKBR, EPHB2, CREBBP, PTAFR, TIRAP, SLC22A1, VCAM1, SERPINF1, ALDOA, TBXA2R, SLPI, CASP7, HSPA1B, ACTC1, ABCB1, GNAS, SLC7A5, MYH6, MAP2, HMOX1, EPHX2, MIR21, APOE, PCK1, SLC22A2,
ITGA2B, MMP3, THPO, HMGCR, SPARC, IL20RA, PIK3CD, ABCC8, AQP1, PTGER2, IGFALS, IL20RB, RNASEH2A, IL1A, BST2, MUC2, SLC38A3, MT3, SERPING1, PLA2G2A, AGTR2, APOB, HFE, IL19, PCK2,
PCSK2, PTX3, TBXAS1, PTGER1, HSPA9, CXCL1, PTGIS, KMT2D, IRAK3, IDO2, SERPINC1, SLC38A5, OGG1, CX3CL1, HSF1, ABCB11, COL4A5, PRKAA1, ADAMTS1, IL2RB, TIMP3, BAX, IGFBP3, F12, LTC4S,
F8, PCSK1, STAT5B, CD14, ADIPOR2, TUBB3, NFE2L2, HLA-DRB1, BCHE, VWF, NPY, CCR1, ATP5F1A, IGFBP5, ADK, SFTPB, FANCC, CISH, TDO2, MAPK14, ITGB3, AGTR1, CASP1, IL32, AHR,
FCGR2A, MT-ND1, PTGER4, BCL2, MC2R, CPS1, ALOX5, PLA2G7, TBCE, ENO2, REN, ASL, PARP1, HLA-DRA, IGFBP1, MYH7, ATF2, MAGEL2, SLC18A3, PSMB9, PF4, ZC3H12A, ASS1, PRKN, HTR2A,
PTGS2, PTGER3, EPO, PPARG, AKT1, ABCC2, MME, ITIH4, IGF1, LPCAT1, NPPC, MC4R, ACHE, GSR

Identifier: DOID:9004484
Synonyms: blood poisoning; Pyaemia; Pyaemias; Pyemia; Pyemias; pyohemia
Parent terms: is a Systemic Inflammatory Response Syndrome
Child terms with annotated genes: bacterial sepsis (181); toxic shock syndrome (61); Fungemia (4); Neonatal Sepsis (12); Viremia (5)
